Set: PMC3226433-1756-8935-4-20-S1.XLS-Table S5 Miz-1 KD Gene Exp chan-Miz KD Down Myc KD Up
Species: Homo sapiens
Database: Enrichr library Rummagene signatures
Study: PMC3226433
Set type: gene sets mined from supplementary tables of open-access papers
Resource: https://rummagene.com/

Labelled up (55):
APOBEC3B, APOBEC3D, APOBEC3F, APOBEC3G, APOBEC3H, APP, BAX, CASK, CGB1, CGB2, CGB3, CGB5, CGB7, CGB8, CLCF1, CRYAB, CSNK2A2, EFNB2, EPHX1, EXT1, FBXO34, H2AC4, H2AC8, HOXA5, HOXB5,
HOXB8, HOXC8, IFIH1, LAMP2, LGALS1, LHB, LOX, MEIS1, MT1X, MT2A, NFIX, NRBP1, PCDH19, PPP3CB, PPP3R1, PRR7, PRRX1, PSENEN, S100A6, SCAMP2, SERTAD2, SH3PXD2A, SKI, SLIT2, TBC1D19,
TCEA3, TEX264, TIMP2, TM9SF1, UPP1
